Disease: Bilateral Cryptorchidism
Species: Homo sapiens
Database: DisGeNET, all sources
UMLS: C0431663
Class: Congenital Abnormality

Score 0.3 or more (8):
- INSL3 (insulin like 3)
- ATRX (ATRX chromatin remodeler)
- BCL2L1 (BCL2 like 1)
- CASP3 (caspase 3)
- CBL (Cbl proto-oncogene)
- CHRM3 (cholinergic receptor muscarinic 3)
- GPX4 (glutathione peroxidase 4)
- HSD3B2 (hydroxy-delta-5-steroid dehydrogenase, 3 beta- and steroid delta-isomerase 2)

Score 0.1 to 0.3 (27):
ATP6V1A, ATP6V1E1, CYP11B1, BPTF, MCM5, NONO, PDE6D, PLOD1, POLE, MASP1, SRY, ABCC8, TWIST1, OFD1, KIAA0753, COLEC10, FARS2, TCTN3, ZBTB20, TMEM216, CHD7, ARID1B, CPLANE1, COLEC11, DNAJC19,
FAM149B1, KIF7

Score below 0.1, mostly text-mined (13):
WT1 GGCT RXFP2 AMH AMHR2 CYP19A1 FGFR1 HOXA10 HOXA11 MCF2 RAF1 SOS1 KISS1R
